Organism: Homo sapiens
Source: DisGeNET, all sources
Class: Sign or Symptom

Score below 0.1, mostly text-mined (12):
CD6, PMP22, AMH, AQP1, BCL2, CYP19A1, LSS, MPZ, MVD, ROCK1, HDAC6, MINDY4

Disease: Numbness
UMLS: C0028643
